GO term: N-acetylglucosaminyldiphosphodolichol N-acetylglucosaminyltransferase activity
Species: Bos taurus
Database: Gene Ontology annotations
Description: Catalysis of the reaction: UDP-N-acetyl-D-glucosamine + N-acetyl-D-glucosaminyl-diphosphodolichol = UDP + N,N''-diacetylchitobiosyldiphosphodolichol.
Identifier: GO:0004577
Parent terms: is a acetylglucosaminyltransferase activity
Aspect: molecular function
Evidence codes: IEA electronic annotation

Genes annotated directly (1):
- LOC107132045: enables, IEA
